Organism: Gallus gallus
Source: miEAA, miRBase Cluster precursor

microRNAs (2):
gga-mir-12216, gga-mir-1688

microRNA set: chr10 1255070 1296953
